# DNA exonuclease activity

Organism: Dictyostelium discoideum
Source: Gene Ontology annotations
Aspect: molecular function
Evidence codes: IBA biological aspect of ancestor

Catalysis of the sequential cleavage of mononucleotides from a free 5' or 3' terminus of a DNA molecule.

Genes annotated directly (1):
- abcH3 (metallophosphoesterase domain-containing protein): enables, IBA

Further genes annotated to more specific terms (14):
- DDB_G0288779 (hypothetical protein)
- exdl2A (3'-5' exonuclease domain-containing protein)
- DDB_G0274351 (5'-3' exonuclease domain-containing protein)
- DDB_G0285657 (hypothetical protein)
- polD1 (DNA polymerase delta catalytic subunit)
- DDB_G0282531 (tatD-related DNAse)
- exo1 (5'3'-exonuclease N- and I-domain-containing protein)
- mre11 (3'-5' exonuclease)
- DDB_G0283189 (hypothetical protein)
- apeA (hypothetical protein)
- DDB_G0269988 (hypothetical protein)
- exdl2B (3'-5' exonuclease domain-containing protein)
- dclre1 (DNA repair metallo-beta-lactamase domain-containing protein)
- DDB_G0293864 (hypothetical protein)

Identifier: GO:0004529
Parent terms: is a exonuclease activity; is a DNA nuclease activity
Child terms with annotated genes: DNA exonuclease activity, producing 5'-phosphomonoesters (14)
